# glycerophospholipid metabolic process

Organism: Danio rerio
Source: Gene Ontology annotations
Aspect: biological process
Evidence codes: IBA biological aspect of ancestor; IEA electronic annotation

The chemical reactions and pathways involving glycerophospholipids, any derivative of glycerophosphate that contains at least one O-acyl, O-alkyl, or O-alkenyl group attached to the glycerol residue.

Genes annotated directly (3):
- abhd4 (abhydrolase domain containing 4, N-acyl phospholipase B): involved in, IEA
- gpam (glycerol-3-phosphate acyltransferase, mitochondrial): involved in, IBA
- pgp (phosphoglycolate phosphatase): involved in, IEA

Further genes annotated to more specific terms (140):
- abhd12 (abhydrolase domain containing 12, lysophospholipase)
- abhd5b (abhydrolase domain containing 5, lysophosphatidic acid acyltransferase b)
- abhd8a (abhydrolase domain containing 8a)
- agpat5 (1-acylglycerol-3-phosphate O-acyltransferase 5 (lysophosphatidic acid acyltransferase, epsilon))
- agpat9l (1-acylglycerol-3-phosphate O-acyltransferase 9, like)
- bpnt1 (bisphosphate nucleotidase 1)
- bpnt2 (3'(2'), 5'-bisphosphate nucleotidase 2)
- cds1 (CDP-diacylglycerol synthase 1)
- cept1a (choline/ethanolamine phosphotransferase 1a)
- cept1b (choline/ethanolamine phosphotransferase 1b)
- chka (choline kinase alpha)
- chpt1 (choline phosphotransferase 1)
- dgkaa (diacylglycerol kinase, alpha a)
- dgki (diacylglycerol kinase, iota)
- dgkza (diacylglycerol kinase, zeta a)
- dgkzb (diacylglycerol kinase, zeta b)
- efr3bb (EFR3 homolog Bb (S. cerevisiae))
- etnk1 (ethanolamine kinase 1)
- fig4a (FIG4 phosphoinositide 5-phosphatase a)
- gdpd3b (glycerophosphodiester phosphodiesterase domain containing 3b)
- gpat3 (glycerol-3-phosphate acyltransferase 3)
- hdhd5 (haloacid dehalogenase like hydrolase domain containing 5)
- hycc1 (hyccin PI4KA lipid kinase complex subunit 1)
- inpp1 (inositol polyphosphate-1-phosphatase)
- inpp4aa (inositol polyphosphate-4-phosphatase type I Aa)
- inpp4ab (inositol polyphosphate-4-phosphatase type I Ab)
- inpp4b (inositol polyphosphate-4-phosphatase type II B)
- inpp5a (inositol polyphosphate-5-phosphatase A)
- inpp5b (inositol polyphosphate-5-phosphatase B)
- inpp5d (inositol polyphosphate-5-phosphatase D)
- inpp5e (inositol polyphosphate-5-phosphatase E)
- inpp5f (inositol polyphosphate-5-phosphatase F)
- inpp5ja (inositol polyphosphate-5-phosphatase Ja)
- inpp5jb (inositol polyphosphate-5-phosphatase Jb)
- inpp5ka (inositol polyphosphate-5-phosphatase Ka)
- inpp5kb (inositol polyphosphate-5-phosphatase Kb)
- inpp5l (inositol polyphosphate-5-phosphatase L)
- inppl1a (inositol polyphosphate phosphatase like 1a)
- inppl1b (inositol polyphosphate phosphatase-like 1b)
- ip6k1 (inositol hexakisphosphate kinase 1)
- itpka (inositol-trisphosphate 3-kinase A)
- itpkb (inositol-trisphosphate 3-kinase B)
- itpkcb (inositol-trisphosphate 3-kinase Cb)
- lclat1 (lysocardiolipin acyltransferase 1)
- lipia (lipase Ia)
- lipib (lipase Ib)
- mboat2a (membrane bound O-acyltransferase domain containing 2a)
- mboat2b (membrane bound O-acyltransferase domain containing 2b)
- mboat7 (membrane bound O-acyltransferase domain containing 7)
- mppe1 (metallophosphoesterase 1)
- mtmr1a (myotubularin related protein 1a)
- mtmr2 (myotubularin related protein 2)
- mtmr3 (myotubularin related protein 3)
- mtmr4 (myotubularin related protein 4)
- mtmr7b (myotubularin related protein 7b)
- mtmr8 (myotubularin related protein 8)
- ocrl (OCRL inositol polyphosphate-5-phosphatase)
- pcyt1bb (phosphate cytidylyltransferase 1B, choline b)
- pgap2 (post-GPI attachment to proteins 2)
- pgap3 (post-GPI attachment to proteins phospholipase 3)
- pgs1 (phosphatidylglycerophosphate synthase 1)
- pi4k2a (phosphatidylinositol 4-kinase type 2 alpha)
- pi4k2b (phosphatidylinositol 4-kinase type 2 beta)
- pi4kaa (phosphatidylinositol 4-kinase, catalytic, alpha a)
- pi4kab (phosphatidylinositol 4-kinase, catalytic, alpha b)
- pi4kb (phosphatidylinositol 4-kinase, catalytic, beta)
- piga (phosphatidylinositol glycan anchor biosynthesis, class A)
- pigb (phosphatidylinositol glycan anchor biosynthesis, class B)
- pigg (phosphatidylinositol glycan anchor biosynthesis class G (EMM blood group))
- pigl (phosphatidylinositol glycan anchor biosynthesis, class L)
- pigm (phosphatidylinositol glycan anchor biosynthesis, class M)
- pign (phosphatidylinositol glycan anchor biosynthesis, class N)
- pigo (phosphatidylinositol glycan anchor biosynthesis, class O)
- pigp (phosphatidylinositol glycan anchor biosynthesis, class P)
- pigv (phosphatidylinositol glycan anchor biosynthesis, class V)
- pigw (phosphatidylinositol glycan anchor biosynthesis, class W)
- pigx (phosphatidylinositol glycan anchor biosynthesis, class X)
- pik3c2a (phosphatidylinositol-4-phosphate 3-kinase, catalytic subunit type 2 alpha)
- pik3c2b (phosphatidylinositol-4-phosphate 3-kinase, catalytic subunit type 2 beta)
- pik3c2g (phosphatidylinositol-4-phosphate 3-kinase catalytic subunit type 2 gamma)
- pik3c3 (phosphatidylinositol 3-kinase, catalytic subunit type 3)
- pik3ca (phosphatidylinositol-4,5-bisphosphate 3-kinase, catalytic subunit alpha)
- pik3cb (phosphatidylinositol-4,5-bisphosphate 3-kinase, catalytic subunit beta)
- pik3cg (phosphatidylinositol-4,5-bisphosphate 3-kinase, catalytic subunit gamma)
- pikfyve (phosphoinositide kinase, FYVE finger containing)
- pip4k2ab (phosphatidylinositol-5-phosphate 4-kinase, type II, alpha b)
- pip4k2cb (phosphatidylinositol-5-phosphate 4-kinase, type II, gamma b)
- pip4p1a (phosphatidylinositol-4,5-bisphosphate 4-phosphatase 1a)
- pip4p1b (phosphatidylinositol-4,5-bisphosphate 4-phosphatase 1b)
- pip4p2 (phosphatidylinositol-4,5-bisphosphate 4-phosphatase 2)
- pip5k1aa (phosphatidylinositol-4-phosphate 5-kinase, type I, alpha, a)
- pip5k1ab (phosphatidylinositol-4-phosphate 5-kinase, type I, alpha, b)
- pip5k1ba (phosphatidylinositol-4-phosphate 5-kinase, type I, beta a)
- pip5k1bb (phosphatidylinositol-4-phosphate 5-kinase, type I, beta b)
- pip5k1ca (phosphatidylinositol-4-phosphate 5-kinase, type I, gamma a)
- pip5k1cb (phosphatidylinositol-4-phosphate 5-kinase, type I, gamma b)
- pip5kl1 (phosphatidylinositol-4-phosphate 5-kinase-like 1)
- pisd (phosphatidylserine decarboxylase)
- pla2g1b (phospholipase A2, group IB (pancreas))
- pla2g4aa (phospholipase A2, group IVAa (cytosolic, calcium-dependent))
- pla2g4ab (phospholipase A2, group IVAb (cytosolic, calcium-dependent))
- pla2g4c (phospholipase A2, group IVC (cytosolic, calcium-independent))
- plaat1 (phospholipase A and acyltransferase 1)
- plaat1l.1 (phospholipase A and acyltransferase 1l.1)
- plaat1l.2 (phospholipase A and acyltransferase 1l.2)
- plcb3 (phospholipase C, beta 3 (phosphatidylinositol-specific))
- plcb4a (phospholipase C, beta 4a)
- plce1 (phospholipase C, epsilon 1)
- plch2b (phospholipase C, eta 2b)
- plcl1 (phospholipase C like 1)
- plcl2 (phospholipase C like 2)
- pld1a (phospholipase D1a)
- pld1b (phospholipase D1b)
- pld2 (phospholipase D2)
- pmt (phosphoethanolamine methyltransferase)
- pnpla6 (patatin-like phospholipase domain containing 6)
- ptdss1a (phosphatidylserine synthase 1a)
- ptdss1b (phosphatidylserine synthase 1b)
- ptdss2 (phosphatidylserine synthase 2)
- ptena (phosphatase and tensin homolog A)
- ptenb (phosphatase and tensin homolog B)
- ptpmt1 (protein tyrosine phosphatase mitochondrial 1)
- rarres3 (retinoic acid receptor responder 3)
- sacm1la (SAC1 like phosphatidylinositide phosphatase a)
- sacm1lb (SAC1 like phosphatidylinositide phosphatase b)
- selenoi (selenoprotein I)
- si:ch211-117n7.6 (si:ch211-117n7.6)
- si:ch211-168k14.2 (si:ch211-168k14.2)
- si:ch73-55i23.1 (si:ch73-55i23.1)
- si:dkey-172j4.3 (si:dkey-172j4.3)
- si:rp71-17i16.5 (si:rp71-17i16.5)
- slc30a5 (solute carrier family 30 member 5)
- smpd4 (sphingomyelin phosphodiesterase 4)
- synj1 (synaptojanin 1)
- tafazzin (tafazzin, phospholipid-lysophospholipid transacylase)
- tamm41 (TAM41 mitochondrial translocator assembly and maintenance homolog)
- ttc7b (tetratricopeptide repeat domain 7B)
- uvrag (UV radiation resistance associated gene)
- vac14 (vac14 homolog (S. cerevisiae))
- zgc:158659 (zgc:158659)

Identifier: GO:0006650
Synonyms: glycerophospholipid metabolism; phosphoglyceride metabolic process; phosphoglyceride metabolism
Parent terms: is a phospholipid metabolic process; is a glycerolipid metabolic process
Child terms with annotated genes: GPI anchor metabolic process (15); phosphatidylserine metabolic process (5); phosphatidylethanolamine metabolic process (9); CDP-diacylglycerol metabolic process (6); phosphatidylcholine metabolic process (11); phosphatidylglycerol metabolic process (5); phosphatidic acid metabolic process (14); glycerophospholipid biosynthetic process (85); glycerophospholipid catabolic process (8); phosphatidylinositol metabolic process (52); 1-phosphatidyl-1D-myo-inositol 3,5-bisphosphate metabolic process (1)
